dilated
Homo sapiens, Harmonizome dataset GeneRIF Biological Term Annotations

Set type: biological term
Association: gene-biological term associations from literature-supported statements describing functions of genes
Measurement: association by literature curation

Genes (152):
ABCC9, ACE, ACTC1, ADIPOQ, ADORA1, ADRA2C, ADRB1, ADRB2, ALMS1, ANKRD1, ANO5, AR, BAG3, BMP4, CAPN2, CAVIN4, CD34, CD40LG, CD46, CDH2, CHGA, CHRM2, CRP, CRYAB, CSRP3,
CTLA4, CTNNA3, CX3CR1, CXADR, CYP2E1, DAG1, DES, DMD, DNAJC19, DSG2, EDN1, EDNRA, EDNRB, ENPEP, ERBB2, ESR1, ESR2, EYA4, FAS, FBN1, FKRP, FKTN, FN1, GATA4, GATAD1,
GDF1, HFE, HLA-DQB1, HLA-DRB1, HLA-DRB4, HLA-G, HSPD1, IFNG, IGF1, IGFBP3, IL10, IL17A, IL17F, IL1B, IL6, ITGB1BP2, ITPR2, KCNJ11, KCNQ1, LAMA1, LAMA2, LAMA5, LAMP2, LDB3, LMNA,
MAPK14, MIR199A1, MIR208A, MIR214, MMP1, MMP10, MMP14, MMP3, MMP7, MMP9, MT-TI, MYBPC1, MYH6, MYH7, MYOM1, MYPN, NDUFV1, NEBL, NFKB1, NLRP3, NPPA, NPPB, NPPC, NPR2, NR3C2,
OSM, PDCD1, PDHA1, PEPD, PGM1, PLCB1, PLN, POLG, PRDM16, PSEN1, RAF1, RBM20, REG1A, RYR2, SCN5A, SDHA, SERPINE1, SGCD, SGK1, SLC25A5P8, SOD2, SPEG, SRF, STAT3, TAFAZZIN,
TCAP, TGFB1, TGM2, TIMP1, TIMP4, TMPO, TNC, TNF, TNFRSF11B, TNFRSF12A, TNFSF10, TNFSF12, TNNC1, TNNI1, TNNI3, TNNT2, TP53, TPM1, TRPV2, TTN, TWIST1, TXNRD2, VCL, VEGFA, WT1,
XYLT1, ZBTB17
